glial cell-derived neurotrophic factor receptor binding
Homo sapiens, Gene Ontology annotations

A growth factor that binds selectively and non-covalently to glial cell-derived neurotrophic factor receptors.

Identifier: GO:0030116
Parent terms: is a growth factor receptor binding
Aspect: molecular function
Evidence codes: IEA electronic annotation

Genes annotated directly: enables, IEA (4):
NRTN, GDNF, ARTN, PSPN
